GO term: endoplasmic reticulum-endosome tether activity
Species: Canis lupus familiaris
Database: Gene Ontology annotations
Description: The binding activity of a molecule that brings together an endosome membrane and an ER membrane either via membrane lipid binding or by interacting with an endosome protein, to establish and facilitate organelle exchange.
Identifier: GO:0170016
Parent terms: is a endoplasmic reticulum-organelle membrane tether activity
Aspect: molecular function
Evidence codes: IEA electronic annotation

Genes annotated directly (1):
- PDZD8 (PDZ domain containing 8): enables, IEA
